negative regulation of signaling
Homo sapiens, miEAA, miRPathDB GO Biological process mature

microRNAs (105):
hsa-miR-16-5p, hsa-miR-10b-5p, hsa-miR-106a-5p, hsa-miR-6826-5p, hsa-miR-376c-3p, hsa-miR-101-3p, hsa-miR-31-5p, hsa-miR-92b-3p, hsa-miR-301b-3p, hsa-miR-130b-3p, hsa-miR-4667-5p, hsa-miR-203a-3p, hsa-miR-200c-3p, hsa-miR-133a-3p, hsa-miR-34a-5p, hsa-miR-130a-3p, hsa-miR-494-3p, hsa-miR-125b-5p, hsa-miR-106b-5p, hsa-miR-194-5p, hsa-miR-195-5p, hsa-miR-744-5p, hsa-miR-181a-5p, hsa-miR-378a-3p, hsa-miR-107,
hsa-miR-4700-5p, hsa-miR-497-5p, hsa-miR-625-3p, hsa-miR-27a-3p, hsa-miR-15b-5p, hsa-miR-519b-3p, hsa-miR-128-3p, hsa-miR-152-3p, hsa-miR-3690, hsa-miR-410-3p, hsa-miR-3666, hsa-miR-22-3p, hsa-miR-34a-3p, hsa-miR-148a-3p, hsa-miR-138-5p, hsa-miR-133b, hsa-miR-29b-3p, hsa-miR-424-5p, hsa-miR-126-3p, hsa-miR-301a-3p, hsa-miR-34c-5p, hsa-miR-29c-3p, hsa-miR-182-5p, hsa-miR-8089, hsa-miR-519a-3p,
hsa-miR-15a-5p, hsa-miR-19a-3p, hsa-miR-187-3p, hsa-miR-429, hsa-miR-708-5p, hsa-miR-20b-5p, hsa-miR-20a-5p, hsa-miR-451a, hsa-miR-19b-3p, hsa-miR-140-5p, hsa-miR-3191-5p, hsa-miR-153-3p, hsa-miR-17-5p, hsa-miR-204-5p, hsa-miR-3659, hsa-miR-491-5p, hsa-miR-214-3p, hsa-miR-23a-3p, hsa-miR-223-3p, hsa-miR-9-5p, hsa-miR-200a-3p, hsa-miR-29a-3p, hsa-miR-21-5p, hsa-miR-454-3p, hsa-miR-199a-3p,
hsa-miR-221-3p, hsa-miR-124-3p, hsa-miR-518c-3p, hsa-miR-205-5p, hsa-miR-3175, hsa-miR-93-5p, hsa-miR-26a-5p, hsa-miR-218-5p, hsa-miR-199a-5p, hsa-miR-206, hsa-miR-630, hsa-miR-4295, hsa-miR-519c-3p, hsa-miR-4678, hsa-miR-212-3p, hsa-miR-135a-5p, hsa-miR-448, hsa-miR-125a-5p, hsa-miR-663a, hsa-miR-139-5p, hsa-miR-141-3p, hsa-miR-422a, hsa-miR-144-3p, hsa-miR-146a-5p, hsa-miR-145-5p,
hsa-miR-519d-3p, hsa-miR-155-5p, hsa-miR-202-3p, hsa-miR-92a-3p, hsa-miR-200b-3p
